Cell type: Myeloid cell, Adipose tissue
Species: Mus musculus
Database: CellMarker 2.0
Cell Ontology: CL:0000763
Papers: KLF4 (Kruppel-Like Factor 4)-Dependent Perivascular Plasticity Contributes to Adipose Tissue inflammation. Arteriosclerosis, thrombosis, and vascular biology 2020 (PMID 33054397)
Tissue: Adipose tissue
Condition: normal

Marker genes (1):
- Ptprc (protein tyrosine phosphatase receptor type C): reported as Cd45; experiment (PMID 33054397)
